TG(18:1(11Z)/20:4(5Z,8Z,11Z,14Z)/18:1(11Z))
Homo sapiens, Harmonizome dataset HMDB Metabolites of Enzymes

Link: http://www.hmdb.ca/metabolites/HMDB49471
Set type: metabolite
Association: protein-metabolite associations by manual literature curation
Measurement: association by literature curation

Genes (34):
- P4HB (prolyl 4-hydroxylase subunit beta)
- MGLL (monoglyceride lipase)
- LIPA (lipase A, lysosomal acid type)
- LIPE (lipase E, hormone sensitive type)
- CD36 (CD36 molecule (CD36 blood group))
- APOB (apolipoprotein B)
- APOA5 (apolipoprotein A5)
- CPT1B (carnitine palmitoyltransferase 1B)
- PNLIPRP2 (pancreatic lipase related protein 2 (gene/pseudogene))
- LIPG (lipase G, endothelial type)
- PNPLA3 (patatin like domain 3, 1-acylglycerol-3-phosphate O-acyltransferase)
- MOGAT1 (monoacylglycerol O-acyltransferase 1)
- APOA4 (apolipoprotein A4)
- PLB1 (phospholipase B1)
- MOGAT2 (monoacylglycerol O-acyltransferase 2)
- LPL (lipoprotein lipase)
- CPT2 (carnitine palmitoyltransferase 2)
- CPT1A (carnitine palmitoyltransferase 1A)
- CEL (carboxyl ester lipase)
- APOE (apolipoprotein E)
- DGAT1 (diacylglycerol O-acyltransferase 1)
- MOGAT3 (monoacylglycerol O-acyltransferase 3)
- CES1 (carboxylesterase 1)
- LIPF (lipase F, gastric type)
- CETP (cholesteryl ester transfer protein)
- PNLIP (pancreatic lipase)
- SLC27A1 (solute carrier family 27 member 1)
- DGAT2 (diacylglycerol O-acyltransferase 2)
- PNPLA4 (patatin like domain 4, phospholipase and triacylglycerol lipase)
- PNLIPRP1 (pancreatic lipase related protein 1)
- MTTP (microsomal triglyceride transfer protein)
- LIPC (lipase C, hepatic type)
- APOA1 (apolipoprotein A1)
- APOC3 (apolipoprotein C3)
